Organism: Macaca mulatta
Source: Gene Ontology annotations
Aspect: biological process
Evidence codes: IEA electronic annotation

Genes annotated directly: involved in, IEA (18):
- BMP4 (bone morphogenetic protein 4)
- BMPR1A (bone morphogenetic protein receptor type 1A)
- BMPR2 (bone morphogenetic protein receptor type 2)
- ENG (endoglin)
- FGF8 (fibroblast growth factor 8)
- GATA6 (GATA binding protein 6)
- ISL1 (ISL LIM homeobox 1)
- LRP2 (LDL receptor related protein 2)
- NKX2-5 (NK2 homeobox 5)
- NRP2 (neuropilin 2)
- PARVA (parvin alpha)
- SEMA3C (semaphorin 3C)
- SMAD6 (SMAD family member 6)
- TBX2 (T-box transcription factor 2)
- TBX20 (T-box transcription factor 20)
- TGFB2 (transforming growth factor beta 2)
- TGFBR2 (transforming growth factor beta receptor 2)
- ZFPM2 (zinc finger protein, FOG family member 2)

GO term: outflow tract septum morphogenesis
The process in which the anatomical structures of the outflow tract septum are generated and organized. The outflow tract septum is a partition in the outflow tract.
Identifier: GO:0003148
Parent terms: is a cardiac septum morphogenesis; part of outflow tract morphogenesis
